Relations of Homo sapiens YBEY in curated interaction databases, through Pathway Commons

YBEY interacts with ABHD18 (IntAct/BioGRID) [PMID 28514442, 33961781]; ACAD10 (IntAct/BioGRID) [PMID 28514442, 33961781]; AKTIP (IntAct) [PMID 19549727]; ATP5MG (BioGRID) [PMID 24981860]; ATPAF1 (IntAct/BioGRID) [PMID 28514442]; BCAR1 (BioGRID) [PMID 33001583]; BCAT2 (IntAct/BioGRID) [PMID 28514442, 33961781]; BRD1 (BioGRID) [PMID 31753913]; CARTPT (BioGRID) [PMID 33961781]; CBX5 (IntAct/BioGRID) [PMID 24981860]; CDC42EP4 (BioGRID) [PMID 26186194]; CHCHD2 (BioGRID) [PMID 27499296]; CHDH (IntAct/BioGRID) [PMID 28514442, 33961781]; CHST8 (BioGRID) [PMID 26186194]; CLPP (IntAct/BioGRID) [PMID 28514442, 32628020]; CPS1 (IntAct/BioGRID) [PMID 28514442, 33961781]; D2HGDH (IntAct/BioGRID) [PMID 28514442]; DARS2 (IntAct/BioGRID) [PMID 28514442, 33961781]; DDX11 (IntAct/BioGRID) [PMID 28514442, 33961781]; DHTKD1 (IntAct/BioGRID) [PMID 28514442]; DMXL2 (IntAct/BioGRID) [PMID 28514442, 33961781]; DSN1 (IntAct/BioGRID) [PMID 24981860]; EGFR (BioGRID) [PMID 24797263]; ELAC2 (IntAct/BioGRID) [PMID 28514442, 33961781]; ERBB3 (BioGRID) [PMID 26186194].
YBEY interacts with FDXR (IntAct/BioGRID) [PMID 28514442, 33961781]; GAS2L2 (BioGRID) [PMID 33961781]; GEM (IntAct/BioGRID) [PMID 18230642, 18624398]; GFM1 (IntAct/BioGRID) [PMID 28514442, 33961781]; GFM2 (IntAct/BioGRID) [PMID 28514442, 33961781]; GLS (IntAct/BioGRID) [PMID 28514442, 33961781]; GNAS (BioGRID) [PMID 26186194]; GTPBP6 (BioGRID) [PMID 33961781]; GTPBP8 (IntAct/BioGRID) [PMID 28514442, 33961781]; H2AB2 (BioGRID) [PMID 33961781]; H2AB3 (BioGRID) [PMID 33961781]; HADHA (BioGRID) [PMID 33961781]; HADHB (IntAct/BioGRID) [PMID 28514442, 33961781]; HARS2 (IntAct/BioGRID) [PMID 28514442, 33961781]; HAUS2 (IntAct/BioGRID) [PMID 24981860]; HSPD1 (IntAct/BioGRID) [PMID 28514442, 33961781]; IARS2 (IntAct/BioGRID) [PMID 28514442, 33961781]; KRT33B (BioGRID) [PMID 33961781]; L3MBTL1 (IntAct/BioGRID) [PMID 24981860]; L3MBTL4 (IntAct/BioGRID) [PMID 24981860]; LARS2 (IntAct/BioGRID) [PMID 28514442, 33961781]; MARS2 (IntAct/BioGRID) [PMID 28514442]; MB (BioGRID) [PMID 33961781]; MCCC1 (BioGRID) [PMID 33961781]; MCL1 (BioGRID) [PMID 33961781].
YBEY interacts with MEPCE (BioGRID) [PMID 29845934]; MIS12 (IntAct/BioGRID) [PMID 24981860]; MTG1 (IntAct/BioGRID) [PMID 28514442, 33961781]; MTIF2 (IntAct/BioGRID) [PMID 28514442, 33961781]; MTNAP1 (IntAct/BioGRID) [PMID 28514442, 33961781]; MTO1 (IntAct/BioGRID) [PMID 28514442, 33961781]; MTPAP (IntAct/BioGRID) [PMID 28514442, 33961781]; NARS2 (IntAct/BioGRID) [PMID 28514442]; NDUFA12 (IntAct/BioGRID) [PMID 28514442]; NDUFAF7 (IntAct/BioGRID) [PMID 28514442, 33961781]; NME4 (IntAct/BioGRID) [PMID 28514442, 33961781]; NSL1 (BioGRID) [PMID 24981860]; NUBP1 (BioGRID) [PMID 33961781]; NUDT19 (IntAct/BioGRID) [PMID 28514442]; OXNAD1 (IntAct/BioGRID) [PMID 28514442]; PC (IntAct/BioGRID) [PMID 28514442]; PCCA (IntAct/BioGRID) [PMID 28514442]; PCM1 (BioGRID) [PMID 24981860]; PDK3 (BioGRID) [PMID 33961781]; PMF1 (BioGRID) [PMID 24981860]; POLG (IntAct/BioGRID) [PMID 28514442, 33961781]; PPP2R5D (IntAct/BioGRID) [PMID 28514442, 33961781]; PREPL (IntAct/BioGRID) [PMID 28514442, 33961781]; PRORP (IntAct/BioGRID) [PMID 28514442]; PUS1 (IntAct/BioGRID) [PMID 28514442].
YBEY interacts with RET (BioGRID) [PMID 24981860]; RNF123 (BioGRID) [PMID 29676528]; RPS2 (IntAct/BioGRID) [PMID 26186194, 28514442, 33961781]; RPUSD3 (IntAct/BioGRID) [PMID 28514442]; SCNM1 (BioGRID) [PMID 26186194]; SIRT3 (IntAct/BioGRID) [PMID 28514442]; SIRT5 (IntAct/BioGRID) [PMID 28514442, 33961781]; SSH3 (IntAct/BioGRID) [PMID 28514442, 33961781]; TAF1 (BioGRID) [PMID 31753913]; TFB1M (IntAct/BioGRID) [PMID 28514442, 33961781]; THNSL1 (IntAct/BioGRID) [PMID 28514442, 33961781]; TIMM13 (IntAct/BioGRID) [PMID 28514442, 33961781]; TIMM8A (IntAct/BioGRID) [PMID 28514442, 33961781]; TIMM8B (IntAct/BioGRID) [PMID 28514442, 33961781]; TMPRSS5 (BioGRID) [PMID 26186194]; TOP3A (IntAct/BioGRID) [PMID 28514442, 33961781]; TRMT1 (IntAct/BioGRID) [PMID 28514442, 33961781]; TRMU (IntAct/BioGRID) [PMID 28514442, 33961781]; TSGA10IP (BioGRID) [PMID 26186194]; TUBGCP4 (IntAct/BioGRID) [PMID 24981860]; UQCC2 (IntAct/BioGRID) [PMID 28514442]; ZNF444 (BioGRID) [PMID 26186194]; ZNF644 (BioGRID) [PMID 24981860]; ZWINT (BioGRID) [PMID 24981860].